Disease: Neuronal intranuclear inclusion disease
Species: Homo sapiens
Database: DisGeNET, all sources
UMLS: C1863843
Class: Disease or Syndrome

Score 0.3 or more (1):
- NOTCH2NLC (notch 2 N-terminal like C)

Score below 0.1, mostly text-mined (11):
SUMO1 GGCT FMR1 GTF2H1 ATXN3 ATXN1 SQSTM1 KHDRBS1 NUP62 DCTN4 NBPF19
